Organism: Mus musculus
Source: SMPDB, Enrichment Map gene sets
Note: members projected from human orthologs

Genes (6):
Ace, Agt, Agtr1a, Gnaq, Gnb1, Gng2

Pathway: Candesartan Action Pathway
Identifier: SMP0000158
